Transcription factor: TGIF2 (TGFB induced factor homeobox 2)
Species: Homo sapiens
Database: ChEA3 tissue library, fibroblast
Content: genes co-expressed with the factor in samples of this tissue

Co-expressed genes (300):
RAB11FIP4, CXADR, KIF21B, CBX2, LIN28A, FGFR2, VASH2, SINHCAF, F11R, SALL2, CCDC88C, AIF1L, IQGAP2, N4BP3, AP1M2, ZFP42, CECR2, SNRPN, AASS, SALL4, PIM2, RIMS4, LRATD2, MYCN, LIN28B,
VRTN, RCOR2, LLGL2, PHC1, GALNT17, TUNAR, GCNT2, CRIPTO, FAM169A, IGF2BP1, FZD3, EPHA1, IL17RD, TUBB2B, GABRB3, RBM47, SLC29A2, RP5-862P8.2, SET, STK26, FREM2, TC2N, BEND4, TMEM125, HOOK1,
DCP2, DENND1C, JARID2, CD24, TRIM71, SORL1, LCK, CACNA1B, ARHGAP8, GRK3, SCG3, GLDC, CAMKV, CRIP3, KDF1, CCNB1IP1, TRIM24, TENT5B, IGDCC3, LDHB, B3GAT1, PRKCQ, FHDC1, KLHL23, ESRP1,
CBLC, USP44, KCNQ2, WNK2, MAP7, SYT6, P2RY1, SEPHS1, SCNN1A, CORO2A, TERF1, NMRK2, MAL2, ADGRV1, RCC2, KCNK5, NKAIN1, PPP1R16B, PRSS8, TAFA4, ARID3B, SEMA6A, GPRIN2, CDH3, PCDH11X,
ZDHHC22, ADD2, COBL, PDZD4, PRSS45P, CGN, CLDN6, PLEKHH1, L1TD1, KDM1A, SPTBN2, PLEKHG4B, ZNF204P, DUSP16, TMEM151B, BNIP3P9, JPH1, ZSCAN10, CDK18, ZIC2, CNMD, PLA2G3, WSCD1, VANGL2, MYO5C,
SPINT1, DSC2, EPB41, MEX3A, SBK1, YBX2, GRID2, LARGE2, ZNF121, RP11-554D14.2, MAP3K9, ADCY1, FAM131B, IGSF21, LHFPL4, PROM1, CGNL1, PNMA3, FGFR4, UNC13A, GRIK5, CACNA2D2, ACVR2B, FRAT2, MBTD1,
ARFGEF3, PHF21B, LRRN1, KLHDC7A, SLC16A1, CRABP1, ZNF525, CDH1, ACTN3, RPS6KA1, NIPSNAP1, CHST4, IGLON5, POLR3G, STRBP, PCDH1, USP28, CALB1, RIMS3, JPH3, HSP90AB1, TDRP, ATCAY, LSR, PRDM14,
LRRC8B, BMP7, HMGCR, GNAL, UGT3A2, AQP4, PALD1, SLC7A3, SOX13, NANOG, TET1, TJP3, HMGB3, GRB7, PATZ1, ENTREP1, DSG2, KLKB1, NLGN4X, FGFBP3, DNMT3B, C13orf42, GPC2, GPR27, PAIP2B,
ZIC3, GRTP1, FNBP1L, CHD7, IGSF9B, PROKR1, LRRC61, HIC2, VWDE, TTC9, COL26A1, SACK1F, NUDT10, ST6GAL1, HLA-DOA, EPCAM, APELA, ANO9, NELL2, KIF26A, IGSF1, ZBTB44, FHIP1A, CERS4, KIRREL2,
IGF2BP3, MARCKSL1, PARP1, CDS1, IGSF9, ARL5B, SEMA4D, HSD11B2, CLDN7, NUP210, PREX2, NALF2, CELSR3, NLRP2, HPN, PRSS50, PDE7A, PTPRZ1, CUX2, FOXD3, NECTIN1, TMEM97, SERINC5, SMPDL3B, GDPD2,
ZNF678, PROK2, HCN4, ALPL, IDH1, ABHD12B, CNTNAP2, PIF1, CAMSAP3, GLS2, KDR, CKMT1A, TNFRSF8, PPM1E, NPM1, GABRQ, PAICS, UGP2, HTR2C, CACNG5, XKR7, MAT1A, NASP, RNF44, UNG,
CKMT1B, FGF19, TMEM170A, MFSD6L, RAC3, PSIP1, WNK3, SOX2, OGDHL, NKX1-2, HTR7, KCNG3, ADRA2B, RP11-255H23.2, ZBED10P, FSD1, FXYD6, RPL39L, ARHGAP4, RAB17, DCAF12L1, CENPV, MTA3, SH3GL3, TOM1L1
